Relations of Homo sapiens ST8SIA3 in MSigDB transcription factor motif sets, through Pathway Commons

ST8SIA3 has its expression controlled by LEF1; LHX3; POU3F2; PRRX2; VSX1.